Organism: Homo sapiens
Source: Orphanet rare diseases and associated genes

Associated genes (1):
- P2RY12 (purinergic receptor P2Y12): disease-causing germline mutation(s), PMID:11196645 PMID:12578987

Disease: Bleeding disorder due to P2Y12 defect
P2Y12 defect is a rare hemorrhagic disorder characterized by mild to moderate bleeding diathesis with easy bruising, mucosal bleedings, and excessive post-operative hemorrhage due to defect of the platelet P2Y12 receptor resulting in selective impairment of platelet responses to adenosine diphosphate.
Identifier: ORPHA:36355
Parent terms: is a Rare hemorrhagic disorder due to a qualitative platelet defect
